# RNA polymerase II complex binding

Organism: Aspergillus nidulans FGSC A4
Source: Gene Ontology annotations
Aspect: molecular function
Evidence codes: IBA biological aspect of ancestor; IEA electronic annotation

Binding to an RNA polymerase II core enzyme, a multisubunit eukaryotic nuclear RNA polymerase typically composed of twelve subunits.

Genes annotated directly (4):
- ANIA_04861 (transcription elongation factor DST1): enables, IEA
- ANIA_04928 (transcription factor TFIIB): enables, IEA
- ANIA_05124 (putative mRNA cleavage factor complex component Pcf11): enables, IBA; IEA
- spt4 (transcription elongation factor SPT4): enables, IBA; IEA

Genes annotated directly: enables, IBA (5):
- ANIA_02049 (uncharacterized protein)
- ANIA_05894 (CDC73 C-terminal domain-containing protein)
- ANIA_05910 (uncharacterized protein)
- ANIA_11128 (putative RNA polymerase II transcription elongation factor (Ctr9))
- ANIA_11131 (transcription elongation factor 1 family protein)

Further genes annotated to more specific terms (3):
ANIA_01369, ANIA_04570, ANIA_05498

Identifier: GO:0000993
Synonyms: RNA polymerase II core binding; RNAP II core binding
Parent terms: is a RNA polymerase core enzyme binding
Child terms with annotated genes: RNA polymerase II general transcription initiation factor binding (1); RNA polymerase II C-terminal domain binding (3)
